Organism: Mus musculus
Source: Gene Ontology annotations
Aspect: biological process
Evidence codes: IMP mutant phenotype; ISS sequence or structural similarity

Genes annotated directly (1):
- Slc18b1 (solute carrier family 18, subfamily B, member 1): involved in, IMP PMID:28082679; ISS

Further genes annotated to more specific terms (2):
Atp13a2, Slc45a4

GO term: spermine transport
The directed movement of spermine, N,N-bis(3-aminopropyl)-1,4-diaminobutane, a polyamine formed by the transfer of a propylamine group from decarboxylated S-adenosylmethionine to spermidine, into, out of or within a cell, or between cells, by means of some agent such as a transporter or pore.
Identifier: GO:0000296
Parent terms: is a polyamine transport
Child terms with annotated genes: spermine transmembrane transport (2)
